# GOBP_POSITIVE_REGULATION_OF_INSULIN_SECRETION

Organism: Homo sapiens
Source: MSigDB 2026.2.Hs, GO biological process

positive regulation of insulin secretion

Members (82):
EFNA5 TRPM4 TM7SF3 SIRT3 PRKACA RFX6 NEUROD1 PCK2 CAMP SOX4 OSBP MRGPRE PDX1 GHRL SIRT6 ABCC8 RAC1 NR0B2 CD38 STX4 PRKACG CASR TARDBP BAIAP3 JAK2
RAPGEF4 CAPN10 DOC2B PLA2G6 ISL1 UCN3 ALDOA RAPGEF3 GLUD1 ADCY8 ARRB1 BAD PRKACB GIPR NKX6-1 NLGN2 SYBU PPARD LRRC8A MLXIPL OXCT1 TCF7L2 BLK GPER1 MCU
IRS2 GPLD1 FFAR1 NR1H4 PPP3CB TRPA1 PRKCA ABAT GCG CACNG4 HLA-DRB1 AACS TUNAR DYNLL1 HNF1A C2CD2L MYRIP RBP4 CARTPT NADK GPRC6A SLC30A8 NNAT RPH3AL SLC2A2
GNAS PSMD9 PRKN CACNA2D1 ACSL4 GCK TRPM5

Exact source: GO:0032024
